Organism: Homo sapiens
Source: ChEA3 tissue library, circulatory
Content: genes co-expressed with the factor in samples of this tissue

Co-expressed genes (300):
FLI1, EFNB2, CRACDL, CD93, AIF1L, F11R, TIE1, KLHL13, TMC7, MEX3A, JAG2, RDX, FAM124B, EXOC6, KIF26A, PECAM1, BMP6, CALCRL, MAML3, PBX2, WSCD1, ITGA10, LDB2, NYNRIN, PALMD,
RGS12, LTA4H, PRCP, RGS3, CLEC14A, BMX, EIF4BP2, MID2, RP11-432F4.2, LPCAT2, GIPC3, SOX13, CPNE5, HNRNPA1P56, HNRNPA1P12, ART4, HOMER3, TKT, RFLNB, INPP5D, BLMH, SNCA, FGD5, ZCCHC3, DCAF12L1,
RPS2P35, FRMD4B, HIP1R, MYRIP, ALDH3A1, HIP1, INKA1, CTTNBP2NL, BMF, SHE, MTND6P22, RP11-296A18.5, MTUS1, EEF1GP8, EEF1A1P12, PMCH, TM4SF1, MTCO1P2, JCAD, EEF1A1P38, CCDC88C, PPM1F, DACH1, BDH2P1, SPTLC2,
ALDH1A2, RFK, PURG, KLHL4, TRAF7, HOXD8, ACVRL1, RP11-144C15.2, FAM78A, HOXA10, MAP3K11, CYRIA, ERG, SNX19P3, TAOK2, EEF1A1P29, EEF1A1P25, SOX4, AL135787.1, NXN, TAMALIN, GRIK5, TAL1, SLC6A6, WWTR1,
TPT1P12, RP11-476B13.2, C17orf58, NUDT14, CYP27A1, HNRNPA1P34, RP11-568J23.1, EMCN, UBE2R2, BFSP1, ARVCF, L3MBTL3, EEF1A1P19, HNRNPA1P22, PRICKLE1, GOLGA7B, RPL23AP63, RPS3, HNRNPA1P52, RHOBTB1, TPT1P11, PLCG1, TSPYL3, RPL12P15, RPL3,
RPL5P27, ANP32A, ARHGAP4, WWC3, RAPGEF1, RP11-706O15.8, EEF1A1P9, RP11-219G10.1, HNRNPA1P61, MMRN2, PRKCH, RPL36A-HNRNPH2, ADAMTS18, RP11-342F17.1, ARAP3, CGNL1, PRXL2A, ST8SIA6, EPAS1, EIF4BP8, EEF1GP3, STX3, TLE3, UBN1, GCOM1,
IL3RA, HTR1B, FRAT2, ADCY4, DIPK1B, RP11-771F20.1, CTD-2013N17.1, PIR, EFCC1, EIF3LP3, ARRB1, NUDT16, EEF1A1P33, ORAI2, PCGF3, ZNF702P, RP11-104D3.2, SWAP70, HOXA9, USP44, ECSCR, RPL5P18, CYYR1, PPP1R14BP2, HOXA11,
NPR1, OSBP2, TEK, CDC50A, RALB, RPL3P7, TBX1, WRNIP1, PPP1R3B, RP11-685B14.1, CRTAC1, THSD1, LUZP1, ZNF496, PREX1, RP4-738P11.3, RAB15, USHBP1, EIF3FP3, RPL7P26, CAND2, TECPR1, EIF4BP7, HAUS4, JPH4,
ZSCAN16, NAP1L4P3, NOS3, PDLIM1P1, RPS4XP22, DHH, EEF1A1P28, GASK1B, HNRNPA1P65, CCM2L, MIMS3P, TMSB4Y, RP11-14C10.2, RP11-23F23.3, RPL19P20, RPL5P9, EEF1A1P13, FTH1P16, USP48, NHSL2, SHROOM4, CEP68, RP5-1057J7.1, SKAP2, GIPC2,
CIMAP3, TSPAN6, ST3GAL2, SNAP23, CASP12, RPL5P5, RPL12P19, CDC42BPA, EIF3L, GS1-309P15.4, G3BP2, WDR45BP1, USP22, ZNF521, RP11-90H3.1, CD109, GMPR, ADAMTS7P1, DGLUCY, AC000089.3, AC092569.2, SH2B3, ANGEL1, TSPAN18, EEF1A1P34,
NINL, SERPINB6, PCDH17, SLC35E4, GAPDHP46, PIK3C2B, EIF3E, AC138517.4, RPL21P4, RHOB, MTMR10, FMNL3, RP1-228H13.2, BEX4, MAPRE2, RPL23AP51, REC8, RGL2, RPS14P4, ST13, SNRPN, HNRNPA1P69, GIMAP1, BTF3P13, LAP3P2,
IDH2, SH3TC1, TMSB4X, DNAJB4, RPS2P48, EEF1A1P22, RPL7P59, DEGS2, SULT1C4, ACTG1P15, EPHB4, SLAIN1, EEF1A1P4, RP11-553P9.1, PDCL, CHD4, EIF3CL, RNF144B, GAPDHP63, MYEF2, PROCR, HLA-E, EEF1A1P3, SLC5A10, CCNJ

Transcription factor: IRF6 (interferon regulatory factor 6)
